# myxopapillary ependymoma

Organism: Homo sapiens
Source: Harmonizome dataset DISEASES Text-mining Gene-Disease Association Evidence Scores
Set type: disease
Association: gene-disease associations from automated text-mining of biomedical literature
Measurement: association by text-mining

Genes (27):
- GFAP (glial fibrillary acidic protein)
- FBXO42 (F-box protein 42)
- SYP (synaptophysin)
- HOXB13 (homeobox B13)
- NEFL (neurofilament light chain)
- HGS (hepatocyte growth factor-regulated tyrosine kinase substrate)
- AURKB (aurora kinase B)
- GLI2 (GLI family zinc finger 2)
- ENO2 (enolase 2)
- FGF19 (fibroblast growth factor 19)
- RBFOX3 (RNA binding fox-1 homolog 3)
- CA2 (carbonic anhydrase 2)
- KRT8 (keratin 8)
- KRT20 (keratin 20)
- CDH1 (cadherin 1)
- LGALS3 (galectin 3)
- KRT5 (keratin 5)
- KRT7 (keratin 7)
- NF2 (NF2, moesin-ezrin-radixin like (MERLIN) tumor suppressor)
- PDGFRA (platelet derived growth factor receptor alpha)
- MYCN (MYCN proto-oncogene, bHLH transcription factor)
- AFP (alpha fetoprotein)
- ITGA2 (integrin subunit alpha 2)
- B3GAT1 (beta-1,3-glucuronyltransferase 1)
- TP53 (tumor protein p53)
- CHGA (chromogranin A)
- EGFR (epidermal growth factor receptor)
